# acute myelogenous leukemia

Organism: Homo sapiens
Source: PTMsigDB
Category: disease-associated sites curated by PhosphoSitePlus

Proteins with sites that go up (17):
- ACIN1 (apoptotic chromatin condensation inducer 1): S1180 up; PMID 18559500
- AKT1 (AKT serine/threonine kinase 1): S473 up; PMID 18056483
- AXL (AXL receptor tyrosine kinase): Y779 up; PMID 33786587
- CEBPA (CCAAT enhancer binding protein alpha): K298-ac up; K302-ac up
- CSF2RB (colony stimulating factor 2 receptor subunit beta): S601 up; PMID 19805619
- EIF4EBP1 (eukaryotic translation initiation factor 4E binding protein 1): T70 up; PMID 18056483
- H2AX (H2A.X variant histone): S139 up; PMID 33691101
- IGF1R (insulin like growth factor 1 receptor): K1130-sm up; K1055-sm up
- MAPK3 (mitogen-activated protein kinase 3): T202 up; Y204 up; PMID 26073130
- MEF2C (myocyte enhancer factor 2C): S222 up; PMID 29431698
- PDP1 (pyruvate dehydrogenase phosphatase catalytic subunit 1): Y94 up; PMID 24962578
- RMDN3 (regulator of microtubule dynamics 3): Y176 up; PMID 21513978
- RPS6KB1 (ribosomal protein S6 kinase B1): T412 up; PMID 18056483
- SRC (SRC proto-oncogene, non-receptor tyrosine kinase): Y419 up; PMID 18056483
- STAT3 (signal transducer and activator of transcription 3): Y705 up; PMID 34525179
- STAT5A (signal transducer and activator of transcription 5A): S780 up; PMID 20508164
- STAT5B (signal transducer and activator of transcription 5B): S193 up; PMID 22442148

Proteins with sites that go down (3):
- ARHGAP21 (Rho GTPase activating protein 21): K1443-sm down
- G6PD (glucose-6-phosphate dehydrogenase): K403-ac down
- HSF1 (heat shock transcription factor 1): S326 down; PMID 32959058

Proteins with sites that go both ways (1):
- P68431: K27-m3 down; K36-m3 up
